Organism: Mus musculus
Source: miEAA, GO Annotations indirect mature

microRNAs (86):
- mmu-let-7c-5p
- mmu-miR-101a-3p
- mmu-miR-101b-3p
- mmu-miR-106a-5p
- mmu-miR-107-3p
- mmu-miR-10a-5p
- mmu-miR-10b-5p
- mmu-miR-1195
- mmu-miR-1199-5p
- mmu-miR-122-5p
- mmu-miR-124-3p
- mmu-miR-1251-5p
- mmu-miR-129-5p
- mmu-miR-136-5p
- mmu-miR-141-3p
- mmu-miR-144-3p
- mmu-miR-146b-5p
- mmu-miR-15a-5p
- mmu-miR-17-3p
- mmu-miR-17-5p
- mmu-miR-181a-5p
- mmu-miR-1896
- mmu-miR-1904
- mmu-miR-1946a
- mmu-miR-1969
- mmu-miR-199a-5p
- mmu-miR-200a-3p
- mmu-miR-20a-5p
- mmu-miR-20b-5p
- mmu-miR-210-3p
- mmu-miR-23b-3p
- mmu-miR-24-3p
- mmu-miR-26a-5p
- mmu-miR-27b-3p
- mmu-miR-290a-5p
- mmu-miR-292a-5p
- mmu-miR-297b-3p
- mmu-miR-298-5p
- mmu-miR-301b-3p
- mmu-miR-3064-5p
- mmu-miR-3072-3p
- mmu-miR-3082-5p
- mmu-miR-3085-3p
- mmu-miR-3087-3p
- mmu-miR-3089-5p
- mmu-miR-3097-3p
- mmu-miR-30e-5p
- mmu-miR-31-5p
- mmu-miR-3102-5p
- mmu-miR-3113-5p
- mmu-miR-323-5p
- mmu-miR-324-3p
- mmu-miR-329-3p
- mmu-miR-338-3p
- mmu-miR-339-5p
- mmu-miR-3470b
- mmu-miR-362-3p
- mmu-miR-362-5p
- mmu-miR-363-5p
- mmu-miR-449a-5p
- mmu-miR-451a
- mmu-miR-466a-3p
- mmu-miR-466b-5p
- mmu-miR-466c-5p
- mmu-miR-466d-3p
- mmu-miR-466e-3p
- mmu-miR-466n-3p
- mmu-miR-466o-5p
- mmu-miR-467g
- mmu-miR-509-5p
- mmu-miR-5101
- mmu-miR-511-3p
- mmu-miR-544-3p
- mmu-miR-568
- mmu-miR-669f-3p
- mmu-miR-669i
- mmu-miR-669j
- mmu-miR-669m-3p
- mmu-miR-692
- mmu-miR-706
- mmu-miR-709
- mmu-miR-717
- mmu-miR-758-3p
- mmu-miR-759
- mmu-miR-7b-5p
- mmu-miR-876-5p

microRNA set: intracellular iron ion homeostasis (GO:0006879)
